Relations of Homo sapiens SLC7A3 in curated interaction databases, through Pathway Commons

SLC7A3 interacts with ADGRG2 (BioGRID) [PMID 33961781]; AQP3 (BioGRID) [PMID 33961781]; ATP13A3 (BioGRID) [PMID 33961781]; B4GAT1 (IntAct/BioGRID) [PMID 28514442, 33961781]; C19orf38 (BioGRID) [PMID 33961781]; C5AR1 (BioGRID) [PMID 33961781]; CANX (BioGRID) [PMID 35271311]; CD274 (BioGRID) [PMID 26186194, 33961781]; CFTR (IntAct) [PMID 36012204]; CLEC2D (IntAct/BioGRID) [PMID 28514442, 33961781]; CMTM5 (BioGRID) [PMID 33961781]; DDX39A (BioGRID) [PMID 32393512]; DNAJC2 (BioGRID) [PMID 35271311]; DRD4 (BioGRID) [PMID 33961781]; EPHA1 (BioGRID) [PMID 33961781]; GPR12 (BioGRID) [PMID 33961781]; GPR88 (BioGRID) [PMID 33961781]; HCAR1 (BioGRID) [PMID 33961781]; HCRTR2 (BioGRID) [PMID 33961781]; IPPK (IntAct/BioGRID) [PMID 28514442, 33961781]; KCNE1 (BioGRID) [PMID 33961781]; KCNK3 (IntAct) [PMID 36012204]; KLRB1 (BioGRID) [PMID 33961781]; KLRC4 (BioGRID) [PMID 33961781]; KLRD1 (BioGRID) [PMID 33961781].
SLC7A3 interacts with LPAR1 (IntAct/BioGRID) [PMID 28514442]; LPAR6 (IntAct/BioGRID) [PMID 26186194, 28514442]; MLNR (BioGRID) [PMID 33961781]; OPALIN (BioGRID) [PMID 33961781]; OR4N2 (BioGRID) [PMID 33961781]; PSENEN (BioGRID) [PMID 33961781]; PTH2R (BioGRID) [PMID 33961781]; RAMP2 (BioGRID) [PMID 33961781]; RTN1 (IntAct/BioGRID) [PMID 28514442, 33961781]; RXYLT1 (IntAct/BioGRID) [PMID 28514442, 33961781]; SDC2 (IntAct/BioGRID) [PMID 28514442, 33961781]; SEC62 (BioGRID) [PMID 33961781]; SLC10A1 (IntAct/BioGRID) [PMID 32296183]; SLC17A2 (IntAct/BioGRID) [PMID 28514442, 33961781]; SLC18A1 (IntAct/BioGRID) [PMID 28514442]; SLC22A4 (BioGRID) [PMID 33961781]; SLC26A6 (BioGRID) [PMID 33961781]; SLC2A5 (IntAct/BioGRID) [PMID 28514442, 33961781]; SLC31A2 (BioGRID) [PMID 33961781]; SLC6A20 (BioGRID) [PMID 33961781]; TMEM237 (IntAct/BioGRID) [PMID 32296183]; TPST2 (BioGRID) [PMID 33961781]; TTYH1 (BioGRID) [PMID 33961781]; TXNDC15 (IntAct/BioGRID) [PMID 26186194, 28514442, 33961781]; VCAM1 (BioGRID) [PMID 33961781].
SLC7A3 interacts with VSTM1 (BioGRID) [PMID 33961781]; WDFY2 (IntAct/BioGRID) [PMID 26186194, 28514442, 33961781].